Structure: abdominal segment 4 anterior compartment
Species: Drosophila melanogaster
Database: Alliance of Genome Resources curated wild-type expression
Description: Any embryonic segment anterior compartment (FBbt:00111533) that is part of some abdominal segment 4 (FBbt:00000025).
Identifier: FBbt:00007614
Parent terms: is a embryonic segment anterior compartment; part of abdominal segment 4; part of parasegment 9

Genes expressed here (1):
- T48 (Transcript 48): (embryonic stage 14, RNA in situ) PMID:1979146
